# PDK1 human kinase ARCHS4 coexpression

Organism: Homo sapiens
Source: Enrichr library ARCHS4 Kinases Coexp
Set type: genes whose expression correlates most with the named gene across public RNA-seq samples
Resource: http://amp.pharm.mssm.edu/archs4

Genes (299):
CEP95, LRP12, RP11-10O17.1, SECISBP2, CEP44, NPAT, ADAMTSL3, TBL1XR1, TFB1M, AC024560.3, INSIG2, TMPRSS11GP, AP003068.18, CCDC141, EML6, MBD5, ZNF285, CBX5, UBE2Q2P2, ASB3, CTD-2554C21.2, WNT2, RP3-449O17.1, RP11-455G16.1, RPAP2,
NXNL2, PROX2, ATP5F1AP1, TMEM170A, RP11-217O12.1, ALPK2, SEC22C, STMP1, PAAF1, B4GALT4, USP33, GPLD1, ARHGAP28, RP11-428L21.2, TEX9, FAM162A, XX-CR54.1, CFL1P1, KDM3A, RP11-415I12.2, ZNF518B, TACR2, RP11-749H20.3, OFD1P6Y, PCDHB1,
GJA3, SCART1, ZNF527, RP11-344E13.1, SIKE1, ERO1A, NUGGC, RP11-423F24.3, ANKRD55, TPI1, POFUT4, TCEANC, GFPT1, PCDH11X, AK4, SAR1A, FGF13, ODF2L, RP11-311B14.1, CFAP97D1, MARCHF6, ZNF426, ZNF43, TRAPPC2, TUT4,
LDHAL6CP, PCDHA9, ZNF568, LDHA, RICTOR, THUMPD1, POU5F2, ERCC6L2, ZNF141, ANKRD36BP2, PHC3, ZNF197, RP11-203I16.7, SC5D, RP11-9J18.1, C2orf92, HTRA4, RPL23AP34, ZBTB37, GNG2, ZNF37A, RAB5CP1, SSBP2, GSTO2, OR2AT4,
CTD-3138B18.4, SLC25A36, CDKL1, RBBP4, ZNF486, FAM228B, MACROD2, ADAM32, XPO4, LHFPL5, INTU, TMCC1, TMEM106B, ITFG1, SENP5, PGBD4, AC008072.1, SRP9, INO80D, FRK, SLC22A25, ZNF702P, AMN1, MYH6, FBXO15,
TBCK, ATP6AP1L, EIF3EP2, SBNO1, MAB21L1, USP28, ZBTB25, ZNF548, TPH2, BRWD1, NEBL, RRN3P1, CHD7, ZNF286A, FBN2, ZPBP2, RP1-37E16.12, OLA1P3, ZNF562, CCDC90B, C12orf76, RP11-484L7.1, CHRM5, MMS22L, RP11-113K21.3,
AC090774.2, KMT2C, ZNF397, PLN, DPYSL2, TIGD1, PLIN2, PGK1, RSPRY1, SPATA6L, BTF3L4, DNAJC3, MYOCD, LCOR, CEP43, SUZ12P1, CTNNA3, ZNF84, CCDC144A, ALG11, PIK3C3, ZNF451, RP5-837I24.5, SMU1, RP11-229P13.2,
TLL2, INSL3, DDHD1, EEF1AKMT3, EFCAB3, CCDC144NL, UBA6, ZNF333, RANBP17, RPS4XP5, RAD52, BNIP3, GPHN, RP11-762H8.2, RPL4P6, CORIN, LCLAT1, RSKR, GPATCH2L, FNBP1L, STRN3, DYNAP, RP11-665C16.1, RP11-646I6.3, HSPA8P9,
ADAMTS9, MDM4, HK2, NAALAD2, CFAP69, KLHL9, KDM5B, RP11-307A17.2, BMP2, CTD-2311M21.2, LYSMD1, TIAL1, ZBTB8B, ZNF891, RO60, VN1R12P, AC063976.7, CSNK1A1, WHAMMP3, PCDHB3, ERV3-1, CXADR, NPFFR1, CCDC169, TUBB4BP2,
VEZT, RP11-453N18.1, TMEM263, VN1R76P, DAAM1, EPS15P1, WHAMMP2, SLC8A1, CLN5, ZNF583, SHPRH, SLFN12L, MORF4L1, WSB1, DMD, ZNF667, ZNF471, NREP, CCDC122, PPP1CB, ASB4, KCNJ5, ZNF211, PCDHB11, NPAP1,
AKR1B15, TRAPPC3L, MYLK3, ZNF117, THAP5, BCL10, KCNV1, GSTCD, AP5M1, PKP2, TXNL1, MARCKSL1P2, ZDHHC15, DDX18P1, P4HA1, BET1, ASPA, CEP112, MRPL42, UBE4A, RP11-174O3.3, RP11-379K17.5, ZNF292, VCAN, SEPTIN14,
MFAP1P1, ATP6V1G1P7, MIER1, FILIP1, RP11-33B1.1, MORC4, AL365202.1, UGGT2, KLHL7, GPR42, HELB, SMAD2, VN1R1, DELEC1, RP11-155G14.5, GOLGA2P11, RP11-386I23.1, KIR3DX1, RP11-153M7.3, GALR1, SEC22A, USP37, HILPDA, AGO3
